negative regulation of fat cell differentiation (GO:0045599)
Homo sapiens, miEAA, GO Annotations indirect mature

microRNAs (705):
hsa-miR-6871-3p, hsa-miR-605-3p, hsa-miR-5010-3p, hsa-miR-3159, hsa-miR-6505-3p, hsa-miR-5589-3p, hsa-miR-106a-5p, hsa-miR-505-3p, hsa-miR-374b-5p, hsa-miR-548au-5p, hsa-miR-621, hsa-miR-519d-3p, hsa-miR-30c-1-3p, hsa-miR-195-5p, hsa-miR-887-5p, hsa-miR-374a-5p, hsa-miR-486-5p, hsa-miR-29a-3p, hsa-miR-6825-5p, hsa-miR-6747-5p, hsa-miR-4728-5p, hsa-miR-483-3p, hsa-miR-5582-3p, hsa-miR-7843-3p, hsa-miR-6745,
hsa-miR-520g-3p, hsa-miR-365a-3p, hsa-miR-7113-5p, hsa-miR-4793-5p, hsa-miR-548g-5p, hsa-miR-424-5p, hsa-miR-493-3p, hsa-miR-367-3p, hsa-miR-601, hsa-miR-6514-5p, hsa-miR-518e-5p, hsa-miR-324-5p, hsa-miR-6077, hsa-miR-199a-5p, hsa-miR-6780a-5p, hsa-miR-4781-5p, hsa-miR-4427, hsa-miR-217-5p, hsa-miR-548n, hsa-miR-7150, hsa-miR-548bb-5p, hsa-miR-3171, hsa-miR-2054, hsa-miR-548t-3p, hsa-miR-6818-5p,
hsa-miR-222-3p, hsa-miR-548x-5p, hsa-miR-6514-3p, hsa-miR-548as-3p, hsa-miR-3913-5p, hsa-miR-135a-5p, hsa-miR-5701, hsa-miR-1290, hsa-miR-221-5p, hsa-miR-17-5p, hsa-miR-4482-5p, hsa-miR-4533, hsa-miR-219a-5p, hsa-let-7e-5p, hsa-miR-145-3p, hsa-miR-548av-5p, hsa-miR-6833-3p, hsa-miR-34a-5p, hsa-miR-526b-3p, hsa-miR-5682, hsa-miR-302b-3p, hsa-miR-449a, hsa-miR-1250-3p, hsa-miR-466, hsa-miR-93-3p,
hsa-miR-6859-5p, hsa-miR-6885-5p, hsa-miR-7111-5p, hsa-miR-211-3p, hsa-miR-8057, hsa-miR-135b-5p, hsa-miR-190a-3p, hsa-miR-181b-5p, hsa-miR-455-5p, hsa-miR-582-5p, hsa-miR-7155-5p, hsa-miR-4441, hsa-miR-136-5p, hsa-miR-548k, hsa-miR-1238-3p, hsa-miR-215-3p, hsa-miR-3689c, hsa-miR-1324, hsa-miR-548f-5p, hsa-miR-5580-3p, hsa-miR-505-5p, hsa-miR-548i, hsa-miR-548ap-5p, hsa-miR-4472, hsa-miR-133b,
hsa-miR-98-3p, hsa-miR-622, hsa-miR-421, hsa-miR-4786-3p, hsa-miR-4764-3p, hsa-miR-200b-5p, hsa-miR-181c-5p, hsa-miR-6888-5p, hsa-miR-7161-3p, hsa-miR-23b-3p, hsa-miR-3681-5p, hsa-miR-4282, hsa-miR-548ak, hsa-miR-548o-5p, hsa-miR-4762-3p, hsa-miR-562, hsa-miR-8084, hsa-miR-4750-3p, hsa-miR-1299, hsa-miR-548ae-5p, hsa-miR-182-5p, hsa-miR-506-5p, hsa-miR-92b-3p, hsa-miR-6880-3p, hsa-miR-429,
hsa-miR-942-3p, hsa-miR-214-5p, hsa-miR-3678-3p, hsa-miR-155-3p, hsa-miR-1468-3p, hsa-miR-578, hsa-miR-4691-5p, hsa-miR-661, hsa-miR-342-5p, hsa-miR-3689a-3p, hsa-miR-1827, hsa-miR-6837-5p, hsa-miR-1207-5p, hsa-miR-4666a-3p, hsa-miR-223-3p, hsa-miR-663a, hsa-miR-548a-5p, hsa-miR-193a-3p, hsa-miR-940, hsa-miR-384, hsa-miR-3150b-3p, hsa-miR-3153, hsa-miR-548ay-5p, hsa-miR-142-3p, hsa-miR-548ar-5p,
hsa-miR-144-3p, hsa-miR-129-5p, hsa-miR-300, hsa-miR-6838-5p, hsa-miR-513a-5p, hsa-miR-8485, hsa-miR-8086, hsa-miR-449c-5p, hsa-miR-1277-5p, hsa-miR-548ah-5p, hsa-miR-4733-5p, hsa-miR-1296-3p, hsa-miR-362-3p, hsa-miR-6811-3p, hsa-miR-548aj-5p, hsa-miR-6131, hsa-miR-6883-5p, hsa-miR-98-5p, hsa-let-7f-5p, hsa-miR-204-5p, hsa-miR-5187-3p, hsa-miR-4802-5p, hsa-miR-4270, hsa-let-7c-5p, hsa-miR-148b-3p,
hsa-miR-4537, hsa-miR-4277, hsa-miR-4272, hsa-miR-7977, hsa-miR-6737-5p, hsa-miR-132-3p, hsa-miR-1-3p, hsa-miR-8073, hsa-miR-520h, hsa-miR-6776-5p, hsa-miR-491-5p, hsa-miR-4786-5p, hsa-miR-6829-5p, hsa-miR-4745-5p, hsa-miR-21-3p, hsa-miR-568, hsa-miR-96-5p, hsa-miR-6804-5p, hsa-miR-31-5p, hsa-miR-548l, hsa-miR-3689b-3p, hsa-miR-6796-3p, hsa-miR-4639-5p, hsa-miR-873-5p, hsa-miR-337-3p,
hsa-miR-9-3p, hsa-miR-4252, hsa-miR-581, hsa-miR-548ar-3p, hsa-miR-6811-5p, hsa-miR-7106-3p, hsa-let-7c-3p, hsa-miR-1179, hsa-miR-4284, hsa-miR-15a-5p, hsa-miR-152-3p, hsa-miR-2355-5p, hsa-miR-376c-3p, hsa-miR-6720-5p, hsa-miR-6763-5p, hsa-miR-520c-5p, hsa-miR-4717-3p, hsa-miR-4782-5p, hsa-miR-4536-5p, hsa-miR-3174, hsa-miR-221-3p, hsa-miR-5706, hsa-miR-802, hsa-miR-142-5p, hsa-let-7f-2-3p,
hsa-miR-3148, hsa-miR-4446-3p, hsa-miR-101-3p, hsa-miR-548z, hsa-miR-151a-5p, hsa-miR-103a-3p, hsa-miR-6849-5p, hsa-miR-520g-5p, hsa-miR-3122, hsa-miR-542-3p, hsa-miR-3150a-3p, hsa-miR-328-5p, hsa-miR-1277-3p, hsa-miR-7848-3p, hsa-miR-4453, hsa-miR-186-5p, hsa-miR-202-5p, hsa-miR-519a-5p, hsa-miR-2113, hsa-miR-423-3p, hsa-miR-18a-5p, hsa-miR-6795-5p, hsa-miR-361-5p, hsa-miR-4704-3p, hsa-miR-650,
hsa-miR-3133, hsa-miR-125a-3p, hsa-miR-4728-3p, hsa-miR-548j-3p, hsa-miR-4784, hsa-miR-34c-3p, hsa-miR-4685-5p, hsa-miR-1273h-5p, hsa-miR-184, hsa-miR-4746-3p, hsa-miR-3190-3p, hsa-miR-6766-5p, hsa-miR-377-3p, hsa-miR-3613-5p, hsa-miR-139-5p, hsa-miR-22-3p, hsa-miR-4778-5p, hsa-miR-5685, hsa-miR-8076, hsa-miR-6715a-3p, hsa-miR-942-5p, hsa-miR-1262, hsa-miR-548ab, hsa-miR-331-3p, hsa-miR-585-5p,
hsa-miR-3163, hsa-miR-335-5p, hsa-miR-147a, hsa-miR-27b-3p, hsa-miR-1321, hsa-miR-7111-3p, hsa-miR-499b-3p, hsa-miR-145-5p, hsa-miR-130a-3p, hsa-miR-374a-3p, hsa-miR-497-5p, hsa-miR-4698, hsa-miR-624-3p, hsa-miR-363-5p, hsa-miR-766-3p, hsa-miR-132-5p, hsa-miR-6779-5p, hsa-miR-670-3p, hsa-miR-548at-5p, hsa-miR-185-5p, hsa-miR-18a-3p, hsa-miR-363-3p, hsa-miR-450a-1-3p, hsa-miR-758-3p, hsa-miR-7-5p,
hsa-miR-548aw, hsa-miR-5011-5p, hsa-miR-370-3p, hsa-miR-941, hsa-miR-6808-5p, hsa-miR-183-3p, hsa-miR-4428, hsa-miR-181d-5p, hsa-miR-3609, hsa-let-7b-3p, hsa-miR-548at-3p, hsa-miR-3622b-3p, hsa-miR-4480, hsa-miR-148a-3p, hsa-miR-6844, hsa-miR-6512-3p, hsa-miR-8054, hsa-miR-7162-5p, hsa-miR-146b-5p, hsa-miR-122b-3p, hsa-miR-19a-3p, hsa-miR-548am-5p, hsa-miR-4538, hsa-miR-200b-3p, hsa-miR-548as-5p,
hsa-miR-1910-3p, hsa-miR-2682-5p, hsa-miR-296-3p, hsa-miR-7113-3p, hsa-miR-10b-5p, hsa-miR-6809-3p, hsa-miR-21-5p, hsa-miR-3124-3p, hsa-miR-24-3p, hsa-miR-5692b, hsa-miR-422a, hsa-miR-518f-5p, hsa-miR-664a-5p, hsa-miR-7106-5p, hsa-miR-200c-3p, hsa-miR-3130-5p, hsa-miR-3622a-3p, hsa-miR-4481, hsa-miR-7109-3p, hsa-miR-6083, hsa-miR-4701-3p, hsa-miR-6862-3p, hsa-miR-487a-3p, hsa-miR-548am-3p, hsa-miR-939-5p,
hsa-miR-15b-5p, hsa-miR-30c-2-3p, hsa-miR-518d-5p, hsa-miR-29c-3p, hsa-miR-6799-5p, hsa-miR-3612, hsa-miR-550b-3p, hsa-miR-548h-5p, hsa-miR-3167, hsa-miR-548t-5p, hsa-miR-548bb-3p, hsa-miR-6887-3p, hsa-miR-1343-5p, hsa-miR-4257, hsa-miR-6742-3p, hsa-miR-32-3p, hsa-miR-3160-3p, hsa-miR-877-5p, hsa-miR-935, hsa-miR-548a-3p, hsa-miR-16-5p, hsa-miR-6845-3p, hsa-miR-4794, hsa-miR-593-5p, hsa-miR-3646,
hsa-miR-33a-3p, hsa-miR-146a-5p, hsa-miR-4306, hsa-miR-3064-3p, hsa-miR-3974, hsa-miR-6812-5p, hsa-miR-4433a-3p, hsa-miR-6739-5p, hsa-miR-330-3p, hsa-miR-548ay-3p, hsa-miR-576-5p, hsa-miR-20b-5p, hsa-miR-4756-5p, hsa-miR-1185-2-3p, hsa-miR-17-3p, hsa-miR-523-5p, hsa-miR-4452, hsa-miR-5698, hsa-miR-20a-5p, hsa-miR-433-5p, hsa-miR-3202, hsa-miR-1185-1-3p, hsa-miR-210-3p, hsa-miR-6756-5p, hsa-miR-8085,
hsa-miR-6765-3p, hsa-miR-656-3p, hsa-miR-515-3p, hsa-miR-548b-5p, hsa-miR-4729, hsa-miR-6511b-5p, hsa-miR-107, hsa-miR-187-3p, hsa-miR-92a-3p, hsa-miR-3123, hsa-miR-205-5p, hsa-miR-6513-5p, hsa-miR-6848-5p, hsa-miR-548p, hsa-miR-4668-5p, hsa-miR-122-5p, hsa-miR-6798-5p, hsa-miR-6716-3p, hsa-miR-675-5p, hsa-miR-128-3p, hsa-miR-4793-3p, hsa-miR-424-3p, hsa-miR-543, hsa-miR-539-3p, hsa-miR-6785-5p,
hsa-miR-4651, hsa-miR-587, hsa-miR-6870-5p, hsa-miR-449c-3p, hsa-miR-34a-3p, hsa-miR-3916, hsa-miR-3688-3p, hsa-miR-6788-5p, hsa-miR-4775, hsa-miR-18b-5p, hsa-miR-7109-5p, hsa-miR-4735-3p, hsa-miR-548aa, hsa-miR-101-5p, hsa-miR-3529-3p, hsa-miR-215-5p, hsa-miR-155-5p, hsa-miR-4667-3p, hsa-miR-29b-3p, hsa-miR-4434, hsa-miR-921, hsa-miR-154-5p, hsa-miR-765, hsa-miR-548ae-3p, hsa-miR-608,
hsa-miR-574-5p, hsa-miR-339-3p, hsa-miR-2467-3p, hsa-miR-4641, hsa-let-7f-1-3p, hsa-miR-519e-3p, hsa-miR-373-3p, hsa-miR-519b-5p, hsa-miR-526b-5p, hsa-miR-548j-5p, hsa-miR-4299, hsa-miR-33b-3p, hsa-miR-4644, hsa-miR-6740-3p, hsa-miR-876-5p, hsa-miR-324-3p, hsa-miR-6749-3p, hsa-miR-516a-3p, hsa-miR-517-5p, hsa-miR-30a-5p, hsa-miR-192-5p, hsa-miR-6805-5p, hsa-miR-548aq-5p, hsa-miR-1246, hsa-miR-4464,
hsa-miR-6887-5p, hsa-miR-29b-1-5p, hsa-miR-6793-3p, hsa-miR-3674, hsa-miR-4487, hsa-miR-6847-5p, hsa-miR-4447, hsa-miR-499a-3p, hsa-miR-200a-3p, hsa-miR-33b-5p, hsa-miR-4635, hsa-miR-6752-3p, hsa-miR-6731-5p, hsa-miR-329-3p, hsa-miR-127-5p, hsa-miR-6504-3p, hsa-miR-6867-5p, hsa-miR-6770-5p, hsa-miR-4683, hsa-miR-4768-5p, hsa-miR-4643, hsa-miR-3158-5p, hsa-miR-506-3p, hsa-miR-508-5p, hsa-miR-3938,
hsa-let-7a-3p, hsa-miR-4680-3p, hsa-miR-106b-5p, hsa-miR-27a-3p, hsa-miR-369-3p, hsa-miR-6881-3p, hsa-miR-323a-3p, hsa-miR-130b-3p, hsa-miR-196a-5p, hsa-miR-484, hsa-miR-10a-5p, hsa-miR-30b-5p, hsa-miR-500a-3p, hsa-miR-548e-5p, hsa-miR-452-5p, hsa-miR-8062, hsa-miR-4768-3p, hsa-miR-19b-3p, hsa-miR-4280, hsa-miR-516b-5p, hsa-miR-199a-3p, hsa-miR-376a-3p, hsa-miR-3166, hsa-miR-548aj-3p, hsa-miR-494-3p,
hsa-miR-548ap-3p, hsa-miR-6849-3p, hsa-miR-4664-5p, hsa-miR-26a-5p, hsa-miR-6736-5p, hsa-miR-545-5p, hsa-miR-744-5p, hsa-miR-4799-5p, hsa-miR-4725-5p, hsa-miR-10a-3p, hsa-miR-6870-3p, hsa-miR-552-3p, hsa-miR-6886-3p, hsa-miR-32-5p, hsa-miR-1251-5p, hsa-miR-5703, hsa-miR-7159-3p, hsa-miR-633, hsa-miR-216a-5p, hsa-miR-30b-3p, hsa-miR-154-3p, hsa-miR-4307, hsa-miR-7703, hsa-miR-5683, hsa-miR-4715-3p,
hsa-miR-25-3p, hsa-miR-203a-3p, hsa-miR-6835-5p, hsa-miR-9-5p, hsa-miR-548h-3p, hsa-miR-4736, hsa-miR-218-5p, hsa-miR-6873-3p, hsa-miR-6511a-5p, hsa-miR-137-3p, hsa-miR-6754-5p, hsa-miR-106b-3p, hsa-miR-1271-5p, hsa-miR-6819-5p, hsa-miR-504-5p, hsa-miR-5572, hsa-miR-548az-5p, hsa-miR-138-2-3p, hsa-miR-23b-5p, hsa-miR-4463, hsa-miR-8087, hsa-miR-141-3p, hsa-miR-3662, hsa-miR-885-5p, hsa-miR-548c-5p,
hsa-miR-211-5p, hsa-miR-559, hsa-miR-6893-5p, hsa-miR-548e-3p, hsa-miR-603, hsa-miR-500b-3p, hsa-miR-504-3p, hsa-miR-375-3p, hsa-let-7a-5p, hsa-miR-5197-3p, hsa-miR-126-3p, hsa-miR-6733-5p, hsa-miR-4722-5p, hsa-miR-149-3p, hsa-miR-526a-5p, hsa-miR-143-3p, hsa-miR-383-3p, hsa-miR-5000-5p, hsa-miR-4482-3p, hsa-miR-183-5p, hsa-miR-630, hsa-miR-6846-5p, hsa-miR-181a-5p, hsa-miR-6511b-3p, hsa-miR-124-3p,
hsa-miR-6511a-3p, hsa-miR-138-5p, hsa-miR-6840-5p, hsa-miR-548d-3p, hsa-miR-125b-5p, hsa-miR-6784-3p, hsa-miR-4474-5p, hsa-miR-130b-5p, hsa-miR-200a-5p, hsa-miR-548az-3p, hsa-miR-199b-5p, hsa-miR-1297, hsa-miR-3121-3p, hsa-miR-34b-5p, hsa-miR-7845-5p, hsa-miR-4739, hsa-miR-3175, hsa-miR-186-3p, hsa-miR-4763-3p, hsa-miR-708-5p, hsa-miR-3165, hsa-miR-1237-3p, hsa-miR-590-5p, hsa-miR-4283, hsa-miR-4263,
hsa-miR-548ac, hsa-miR-769-5p, hsa-miR-485-3p, hsa-miR-4256, hsa-miR-522-5p, hsa-miR-6734-3p, hsa-miR-548aq-3p, hsa-miR-3685, hsa-miR-6807-5p, hsa-miR-584-3p, hsa-miR-4781-3p, hsa-miR-548x-3p, hsa-miR-93-5p, hsa-miR-558, hsa-miR-4723-5p, hsa-miR-5692c, hsa-miR-193b-3p, hsa-miR-3177-5p, hsa-miR-6502-3p, hsa-let-7b-5p, hsa-miR-520c-3p, hsa-miR-4494, hsa-miR-574-3p, hsa-miR-548d-5p, hsa-miR-6740-5p,
hsa-miR-6780a-3p, hsa-miR-6756-3p, hsa-miR-223-5p, hsa-miR-548ah-3p, hsa-miR-153-3p, hsa-miR-3679-3p, hsa-miR-381-3p, hsa-miR-6128, hsa-miR-6792-3p, hsa-miR-451a, hsa-miR-4516, hsa-miR-26b-5p, hsa-miR-487b-3p, hsa-miR-6073, hsa-miR-4450, hsa-miR-671-5p, hsa-miR-516b-3p, hsa-miR-1253, hsa-miR-23a-3p, hsa-miR-449b-5p, hsa-miR-4748, hsa-miR-3125, hsa-miR-511-5p, hsa-miR-3925-5p, hsa-miR-4738-3p,
hsa-miR-342-3p, hsa-miR-548f-3p, hsa-miR-4290, hsa-miR-4753-3p, hsa-miR-767-5p, hsa-miR-3924, hsa-miR-4690-3p, hsa-miR-4262, hsa-miR-519c-5p, hsa-miR-3121-5p, hsa-miR-3156-5p, hsa-miR-449b-3p, hsa-miR-99a-5p, hsa-miR-875-3p, hsa-miR-4260, hsa-miR-548ad-5p, hsa-miR-3667-3p, hsa-miR-6732-5p, hsa-miR-548y, hsa-miR-877-3p, hsa-miR-153-5p, hsa-miR-4789-3p, hsa-miR-488-3p, hsa-miR-151b, hsa-miR-149-5p,
hsa-miR-509-3p, hsa-miR-133a-5p, hsa-miR-4423-3p, hsa-miR-3611, hsa-miR-548w
